# cellular response to cGMP

Organism: Sus scrofa
Source: Gene Ontology annotations
Aspect: biological process
Evidence codes: IEA electronic annotation; ISS sequence or structural similarity

Any process that results in a change in state or activity of a cell (in terms of movement, secretion, enzyme production, gene expression, etc.) as a result of a cGMP (cyclic GMP, guanosine 3',5'-cyclophosphate) stimulus.

Genes annotated directly (1):
- PDE2A (phosphodiesterase 2A): involved in, ISS

Genes annotated directly: involved in, IEA (5):
- HCN2 (hyperpolarization activated cyclic nucleotide gated potassium and sodium channel 2)
- HCN4 (hyperpolarization activated cyclic nucleotide gated potassium channel 4)
- NPR2 (natriuretic peptide receptor 2)
- PDE3A (phosphodiesterase 3A)
- RAPGEF2 (Rap guanine nucleotide exchange factor 2)

Identifier: GO:0071321
Synonyms: cellular response to 3',5' cGMP; cellular response to 3',5'-cGMP; cellular response to cyclic GMP; cellular response to guanosine 3',5'-cyclophosphate
Parent terms: is a response to cGMP; is a cellular response to nitrogen compound; is a cellular response to oxygen-containing compound
